mitochondrial DNA depletion syndrome 1
Homo sapiens, Rat Genome Database disease ontology annotations

A mitochondrial DNA depletion syndrome that is characterized by onset between the second and fifth decades of life of ptosis, progressive external ophthalmoplegia, gastrointestinal dysmotility, cachexia, diffuse leukoencephalopathy, peripheral neuropathy, and mitochondrial dysfunction, and has material basis in homozygous or compound heterozygous mutation in the nuclear-encoded thymidine phosphorylase gene (TYMP) on chromosome 22q13.

Identifier: DOID:0080119
Synonyms: mitochondrial DNA depletion syndrome 1 (MNGIE type); MITOCHONDRIAL NEUROGASTROINTESTINAL ENCEPHALOMYOPATHY; mitochondrial neurogastrointestinal encephalopathy syndrome, TYMP-related; MNGIE, TYMP-related; MTDPS1
Parent terms: is a autosomal recessive disease; is a Mitochondrial DNA Depletion Syndrome, MNGIE Type
Evidence codes: IAGP association of genotype and phenotype

Genes annotated directly (4):
- MT-TK (mitochondrially encoded tRNA lysine): IAGP from ClinVar PMID:12737626
- POLG (DNA polymerase gamma, catalytic subunit): IAGP from ClinVar PMID:11555352; IAGP from ClinVar PMID:12210792; IAGP from ClinVar PMID:14745080; 11 more
- SCO2 (synthesis of cytochrome C oxidase 2): IAGP from ClinVar PMID:25741868
- TYMP (thymidine phosphorylase): IAGP from ClinVar; IAGP from OMIM; IAGP from ClinVar PMID:10852545; 19 more
